Organism: Mus musculus
Source: Mouse Genome Informatics, Mammalian Phenotype annotations of single-gene genotypes

Genes whose perturbation gives this phenotype (1):
- Atp7b (ATPase, copper transporting, beta polypeptide): Atp7b<tx>/Atp7b<tx> PMID:8040371

Further genes annotated to more specific terms (1):
Slc39a8

Phenotype: increased zinc level
increase in the concentration of zinc in the body
Identifier: MP:0014549
Synonyms: elevated zinc level
Parent terms: is a abnormal zinc level
Child terms with annotated genes: increased brain zinc level (1); increased circulating zinc level (1)
